Organism: Homo sapiens
Source: Enrichr library Rummagene transcription factors
Set type: gene sets mined from supplementary tables of open-access papers
Resource: https://rummagene.com/

Genes (19):
- SNED1 (sushi, nidogen and EGF like domains 1)
- MNDA (myeloid cell nuclear differentiation antigen)
- HOMER3 (homer scaffold protein 3)
- SERPINB8 (serpin family B member 8)
- PYHIN1 (pyrin and HIN domain family member 1)
- SLC4A7 (solute carrier family 4 member 7)
- LDOC1 (LDOC1 regulator of NFKB signaling)
- DOK2 (docking protein 2)
- CD247 (CD247 molecule)
- CCL5 (C-C motif chemokine ligand 5)
- JADE3 (jade family PHD finger 3)
- MARCKS (myristoylated alanine rich protein kinase C substrate)
- PDE8A (phosphodiesterase 8A)
- SORL1 (sortilin related receptor 1)
- SLAMF1 (signaling lymphocytic activation molecule family member 1)
- LPL (lipoprotein lipase)
- TBC1D2B (TBC1 domain family member 2B)
- TNFRSF13B (TNF receptor superfamily member 13B)
- DOCK10 (dedicator of cytokinesis 10)

Gene set: PMC4659237-12864 2015 2189 MOESM1 ESM.xlsx-Supplementary Table 2-TCF7 TCF7
Study: PMC4659237
